Organism: Homo sapiens
Source: miEAA, miRTarBase mature

microRNAs (1):
- hsa-miR-26b-5p

microRNA set: CACNA1S
